Organism: Danio rerio
Source: Gene Ontology annotations
Aspect: cellular component
Evidence codes: IBA biological aspect of ancestor

Genes annotated directly (1):
- ccne1: part of, IBA

GO term: cyclin E1-CDK2 complex
A protein complex consisting of cyclin E1 and cyclin-dependent kinase 2 (CDK2). Cyclins are characterized by periodicity in protein abundance throughout the cell cycle. Cyclin-dependent kinases represent a family of serine/threonine protein kinases that become active upon binding to a cyclin regulatory partner.
Identifier: GO:0097134
Parent terms: is a cyclin-dependent protein kinase holoenzyme complex
